PMC2700035__F6
Homo sapiens, Harmonizome dataset PFOCR Pathway Figure Associations 2023

Load-driven signaling pathways predicted with ankle loading at 1 h after the last loading (Pathway Figure Optical Character Recognition, )

Study: PMC2700035
Link: https://pfocr.wikipathways.org/figures/PMC2700035__F6.html
Set type: pathway

Genes (7):
APC CD47 CHAD FST PROC SMAD4 SMAD7
